GO term: learned vocalization behavior
Species: Canis lupus familiaris
Database: Gene Ontology annotations
Description: A vocalization behavior that is the result of learning.
Identifier: GO:0098583
Parent terms: is a vocalization behavior; is a learned vocalization behavior or vocal learning
Aspect: biological process
Evidence codes: IEA electronic annotation

Genes annotated directly (2):
- NEUROG1 (neurogenin 1): involved in, IEA
- TIFAB (TIFA inhibitor): involved in, IEA
